Organism: Candida albicans SC5314
Source: Gene Ontology annotations
Aspect: molecular function
Evidence codes: IBA biological aspect of ancestor; IEA electronic annotation; IGI genetic interaction; ISA sequence alignment

Genes annotated directly (2):
- HGT10: enables, IGI with SGD:S000002944 PMID:19383674; ISA PMID:19383674
- VHT1: enables, IEA; IBA

Further genes annotated to more specific terms (20):
CAALFM_C209280CA, HGT6, ITR1, HGT12, HGT4, HGT16, NUP, HGT2, HGT1, HAK1, HGT17, MAL31, HGT3, HGT8, UGA4, HGT7, HGT14, HGT9, HGT5, HGT13

GO term: solute:proton symporter activity
Enables the transfer of a solute or solutes from one side of a membrane to the other according to the reaction: solute(out) + H+(out) = solute(in) + H+(in).
Identifier: GO:0015295
Synonyms: solute:hydrogen symporter activity
Parent terms: is a proton transmembrane transporter activity; is a solute:monoatomic cation symporter activity
Child terms with annotated genes: amino acid:proton symporter activity (1); carbohydrate:proton symporter activity (17); myo-inositol:proton symporter activity (1); potassium:proton symporter activity (1); nucleoside:proton symporter activity (1)
